Bromodomain-containing protein 4 (BRD4)
Therapeutic Target Database, clinical trial target

Gene: BRD4
Synonyms: Protein HUNK1; HUNK1
Class: Bromodomain
Function: Chromatin reader protein that recognizes and binds acetylated histones and plays a key role in transmission of epigenetic memory across cell divisions and transcription regulation. Remains associated with acetylated chromatin throughout the entire cell cycle and provides epigenetic memory for postmitotic G1 gene transcription by preserving acetylated chromatin status and maintaining high-order chromatin structure. During interphase, plays a key role in regulating the transcription of signal-inducible genes by associating with the P-TEFb complex and recruiting it to promoters. Also recruits P-TEFb complex to distal enhancers, so called anti-pause enhancers in collaboration with JMJD6. BRD4 and JMJD6 are required to form the transcriptionally active P-TEFb complex by displacing negative regulators such as HEXIM1 and 7SKsnRNA complex from P-TEFb, thereby transforming it into an active form that can then phosphorylate the C-terminal domain (CTD) of RNA polymerase II. Promotes phosphorylation of 'Ser-2' of the C-terminal domain (CTD) of RNA polymerase II. According to a report, directly acts as an atypical protein kinase and mediates phosphorylation of 'Ser-2' of the C-terminal domain (CTD) of RNA polymerase II; these data however need additional evidences in vivo. In addition to acetylated histones, also recognizes and binds acetylated RELA, leading to further recruitment of the P-TEFb complex and subsequent activation of NF-kappa-B. Also acts as a regulator of p53/TP53-mediated transcription: following phosphorylation by CK2, recruited to p53/TP53 specific target promoters.

Drugs by highest clinical status
Phase 3: CPI-0610 (modulator)
Phase 1/2: PLX2853 (inhibitor); RVX-208 (modulator); INCB57643 (inhibitor); OTX-015 (modulator)
Phase 1: TEN010 (modulator); AZD5153 (inhibitor); GSK525762 (modulator); ABBV-744 (inhibitor); (+)-JQ1 (inhibitor)
Patented: PMID26924192-Compound-23 (inhibitor); Aminocyclopentenone compound 1 (inhibitor); Pyrazole and thiophene derivative 4 (inhibitor); Benzothiazepine analog 12 (inhibitor); PMID26924192-Compound-20 (inhibitor); PMID26924192-Compound-24 (inhibitor); Aminocyclopentenone compound 2 (inhibitor); Pyrrolo-pyrrolone derivative 3 (inhibitor); Aminocyclopentenone compound 5 (inhibitor); Aminocyclopentenone compound 6 (inhibitor); PMID26924192-Compound-22 (inhibitor); PMID26924192-Compound-31 (inhibitor); Pyrazole and thiophene derivative 2 (inhibitor); PMID26924192-Compound-25 (inhibitor); Pyrrolo-pyrrolone derivative 4 (inhibitor); Pyrazole and thiophene derivative 3 (inhibitor); Aminocyclopentenone compound 3 (inhibitor); Aminocyclopentenone compound 4 (inhibitor); Pyrrolo-pyrrolone derivative 2 (inhibitor); Benzothiazepine analog 11 (inhibitor); Pyrazole and thiophene derivative 1 (inhibitor); PMID26924192-Compound-21 (inhibitor); Pyrrolo-pyrrolone derivative 5 (inhibitor); Benzothiazepine analog 10 (inhibitor); PMID26924192-Compound-30 (inhibitor); PMID26924192-Compound-32 (inhibitor); PMID26924192-Compound-33 (inhibitor); Pyrrolo-pyrrolone derivative 1 (inhibitor); PMID26924192-Compound-104 (inhibitor); PMID26924192-Compound-102 (inhibitor); PMID26924192-Compound-103 (inhibitor); PMID26924192-Compound-105 (inhibitor)
Investigative: XD1 (inhibitor); PMID25703523C7d (inhibitor); isoxazole azepine compound 3 (inhibitor); PFI-1 (inhibitor); MS436 (inhibitor); CPI-203 (inhibitor); BzT-7 (inhibitor); PMID23517011C9 (inhibitor); MS417 (inhibitor); PMID25408830C3 (inhibitor); PMID25408830C1 (inhibitor); PMID21851057C4d (inhibitor); PMID25408830C2 (inhibitor); GW841819X (inhibitor); PMID24000170C36 (inhibitor); PMID24000170C38 (inhibitor); I-BET151 (inhibitor); XD14 (inhibitor)
